Organism: Homo sapiens
Source: miEAA, MNDR precursor

microRNAs (3):
- hsa-let-7b
- hsa-mir-199a-2
- hsa-mir-199a-1

microRNA set: Hypoxia
